Organism: Homo sapiens
Source: Gene Ontology annotations
Aspect: biological process
Evidence codes: IDA direct assay; IEA electronic annotation; IMP mutant phenotype; ISS sequence or structural similarity

Genes annotated directly (5):
- CDC42 (cell division cycle 42): involved in, ISS; IEA
- PPT1 (palmitoyl-protein thioesterase 1): involved in, IMP PMID:16542649
- ANKFY1 (ankyrin repeat and FYVE domain containing 1): involved in, IDA PMID:15328530
- AXL (AXL receptor tyrosine kinase): involved in, IMP PMID:21047970
- CLN3 (CLN3 lysosomal/endosomal transmembrane protein, battenin): involved in, ISS; IEA

Further genes annotated to more specific terms (2):
- APPL1 (adaptor protein, phosphotyrosine interacting with PH domain and leucine zipper 1)
- APPL2 (adaptor protein, phosphotyrosine interacting with PH domain and leucine zipper 2)

GO term: positive regulation of pinocytosis
Any process that activates, maintains or increases the rate of pinocytosis. Pinocytosis is the process in which cells take in liquid material from their external environment; literally 'cell drinking'. Liquid is enclosed in vesicles, formed by invagination of the plasma membrane. These vesicles then move into the cell and pass their contents to endosomes.
Identifier: GO:0048549
Synonyms: up regulation of pinocytosis; up-regulation of pinocytosis; upregulation of pinocytosis
Parent terms: is a positive regulation of endocytosis; is a regulation of pinocytosis
Regulates: positively regulates pinocytosis
Child terms with annotated genes: positive regulation of macropinocytosis (2)
